microRNA set: Sulfur metabolism
Species: Mus musculus
Database: miEAA, KEGG mature

microRNAs (28):
- mmu-miR-706
- mmu-miR-759
- mmu-miR-1195
- mmu-miR-709
- mmu-miR-3089-5p
- mmu-miR-669e-5p
- mmu-miR-301b-3p
- mmu-miR-546
- mmu-miR-10b-5p
- mmu-miR-763
- mmu-miR-19b-3p
- mmu-miR-3082-5p
- mmu-miR-298-5p
- mmu-miR-324-3p
- mmu-miR-665-3p
- mmu-miR-10a-5p
- mmu-miR-500-3p
- mmu-miR-501-3p
- mmu-miR-804
- mmu-miR-26a-5p
- mmu-miR-24-3p
- mmu-miR-431-5p
- mmu-miR-1199-5p
- mmu-miR-5135
- mmu-miR-694
- mmu-miR-876-5p
- mmu-miR-339-5p
- mmu-miR-124-3p
